Factor: DBP (D-box binding PAR bZIP transcription factor)
Species: Homo sapiens
Database: GTRD 20.06
Method: at least one ChIP-seq meta-cluster of the factor in the promoter, -1000 to +100 bp from the transcription start site

Bound genes (1589):
AAAS, AAMP, AARSD1, ABCE1, ABCF1, ABCF2, ABHD13, ABHD5, AC002310.2, AC002310.4, AC002470.1, AC004771.3, AC004771.4, AC004803.1, AC005280.1, AC005523.1, AC006483.2, AC007950.2, AC008572.1, AC008686.1, AC009097.2, AC009133.2, AC009309.1, AC010271.2, AC011445.2,
AC012150.1, AC015795.1, AC015802.4, AC016257.1, AC020910.5, AC022509.4, AC024575.1, AC024651.2, AC025048.1, AC025162.2, AC025262.1, AC034102.3, AC051619.8, AC053503.5, AC068473.5, AC069185.1, AC079447.1, AC083880.1, AC087239.1, AC090206.1, AC092171.4, AC092944.1, AC093512.1, AC093904.1, AC098850.2,
AC125494.1, AC127002.2, AC131235.3, AC133550.3, AC135048.3, AC138207.4, ACAA1, ACP6, ACTB, ACTG1, ACTMAP, ACTR1A, ADAM10, ADAP2, ADK, ADO, ADPGK, ADPGK-AS1, AFG1L, AFG3L1P, AGO3, AGPAT4, AHCTF1, AHCY, AHCYL2,
AHI1, AHI1-DT, AHNAK, AHSA1, AIDA, AIRIM, AKAP2, AKAP3, AKAP8L, AKT1S1, AKTIP, AL022313.2, AL023803.3, AL033528.2, AL034428.1, AL157813.1, AL359711.2, AL365436.2, AL512288.1, AL590714.1, AL627171.1, ALDH3A1, ALDH6A1, ALDOA, ALG14,
ALKBH2, ALKBH7, AMN1, AMN1-AS1, ANAPC10, ANAPC15, ANAPC5, ANAPC7, ANKHD1, ANKHD1-EIF4EBP3, ANKIB1, ANKRD11, ANKRD13A, ANO10, AP001160.3, AP001363.2, AP1M1, AP1S1, AP2A1, AP3B1, AP4B1, APTR, AQR, ARAP1, ARF4,
ARF6, ARFIP1, ARHGAP1, ARHGEF28, ARK2N, ARL15, ARL4A, ARL6IP1, ARPC4, ARPC4-TTLL3, ARSK, ASNS, ATF3, ATF4, ATF7IP, ATG16L1, ATG4B, ATG4C, ATIC, ATM, ATP10B, ATP5F1B, ATP5ME, ATP6V0E1, AURKA,
AURKAIP1, BANP, BAZ1B, BAZ2A, BBC3, BBIP1, BBLN, BBS4, BCAS2, BCAT2, BCL2L1, BCL2L12, BCL2L14, BDP1, BET1, BICD2, BICRAL, BLM, BLOC1S2, BMERB1, BOD1, BRD9, BROX, BTBD1, BTD,
BTN3A2, BTRC, BUB1B, C10orf95-AS1, C12orf43, C14orf119, C15orf61, C19orf44, C19orf53, C1GALT1, C1orf159, C1orf174, C2orf15, C4orf46, C5orf22, C6orf120, C6orf52, C6orf62, C6orf89, C8orf44, C9orf72, CAB39L, CACTIN, CALCOCO1, CALM2,
CALR3, CALU, CAMTA2, CAND1, CAP1, CAPG, CAPN8, CASC11, CATSPERD, CBLL1, CBLL1-AS1, CBX3, CBX5, CCAR2, CCDC124, CCDC138, CCDC146, CCDC157, CCDC163, CCDC174, CCDC192, CCDC28A, CCDC28A-AS1, CCDC91, CCNB1IP1,
CCNB2, CCNI, CCNL2, CCNT1, CCT6A, CD164, CD27-AS1, CD2BP2, CDC37L1-DT, CDC42EP4, CDC42SE1, CDC45, CDC50A, CDIN1, CDIPT, CDIPTOSP, CDK12, CDK17, CDK19, CDK4, CDK5, CDK5RAP2, CDKN1A, CDKN2D, CDS2,
CELF1, CENPBD1P, CENPK, CEP120, CEP290, CEP57, CEP85, CEP97, CERT1, CFAP298, CFAP298-TCP10L, CFAP68, CFDP1, CFL1, CHAC1, CHCHD3, CHCHD6, CHD2, CHEK1, CHEK2, CHMP1B, CHORDC1, CHPF, CHRNB1, CHTOP,
CIPC, CITED2, CKMT2-AS1, CKS2, CLIC1, CLN3, CLN6, CLP1, CLPB, CLPTM1, CLTA, CNBD2, CNN2, CNNM2, CNOT10, CNOT4, CNOT8, CNPY2, CNST, CNTD1, COA1, COA3, COG8, COPS2, COPS5,
COPS7A, COPS7B, COQ10B, COQ4, COQ7, COQ7-DT, COX16, COX7C, COX8A, CPD, CPEB4, CRADD, CREBL2, CRK, CROT, CRTC3-AS1, CSE1L-DT, CSPP1, CSTF1, CSTF2T, CTDP1, CTNNBIP1, CTNND1, CTU1, CXXC1,
CYB561D1, CYB5A, CYREN, DAB1, DALRD3, DAXX, DBP, DCAF6, DCLRE1B, DCP1A, DCTN4, DDX31, DDX39B, DDX39B-AS1, DDX55, DEDD, DERL1, DET1, DFFA, DGKA, DHPS, DHX38, DHX57, DIABLO, DIAPH1,
DIAPH1-AS1, DIMT1, DIP2C-AS1, DIPK2A, DMXL1, DNAAF10, DNAAF4, DNAAF4-CCPG1, DNAJB1, DNAJB11, DNAJC14, DNAJC25, DNAJC25-GNG10, DOCK4, DOHH, DOLK, DONSON, DPH3, DPP8, DPP9, DRG2, DROSHA, DSE, DUSP5, DUSP6,
DYNC2I1, DYNC2I2, DZANK1, ECH1, ECSIT, EDEM2, EEF1B2, EEF1E1, EEF1G, EEPD1, EGR1, EGR2, EGR3, EGR4, EIF2A, EIF2B4, EIF2B5, EIF3B, EIF3D, EIF3F, EIF3H, EIF4ENIF1, EIF4G2, EIF5, EIF5A,
ELL, ELL3, EMC4, EMC7, EMSY, EMSY-DT, ENC1, ENDOV, ENSG00000105793, ENSG00000120341, ENSG00000139323, ENSG00000140650, ENSG00000141979, ENSG00000144785, ENSG00000145979, ENSG00000181222, ENSG00000188185, ENSG00000197182, ENSG00000197912, ENSG00000203441, ENSG00000214439, ENSG00000214826, ENSG00000215067, ENSG00000215838, ENSG00000223734,
ENSG00000224032, ENSG00000224505, ENSG00000225138, ENSG00000225969, ENSG00000226944, ENSG00000227036, ENSG00000227110, ENSG00000228274, ENSG00000228481, ENSG00000230124, ENSG00000230337, ENSG00000230658, ENSG00000233730, ENSG00000233937, ENSG00000234509, ENSG00000235944, ENSG00000236677, ENSG00000237753, ENSG00000237945, ENSG00000239523, ENSG00000239969, ENSG00000240050, ENSG00000243024, ENSG00000244036, ENSG00000245750,
ENSG00000246560, ENSG00000247199, ENSG00000249572, ENSG00000250600, ENSG00000254791, ENSG00000256100, ENSG00000256566, ENSG00000256643, ENSG00000257052, ENSG00000257379, ENSG00000257725, ENSG00000258017, ENSG00000258325, ENSG00000258529, ENSG00000258653, ENSG00000258790, ENSG00000259164, ENSG00000259467, ENSG00000260007, ENSG00000260219, ENSG00000260342, ENSG00000260498, ENSG00000260778, ENSG00000261431, ENSG00000261832,
ENSG00000263212, ENSG00000263884, ENSG00000265818, ENSG00000267314, ENSG00000267676, ENSG00000267740, ENSG00000268858, ENSG00000269038, ENSG00000270024, ENSG00000271040, ENSG00000271853, ENSG00000271991, ENSG00000272146, ENSG00000272617, ENSG00000273004, ENSG00000273184, ENSG00000273269, ENSG00000273654, ENSG00000274760, ENSG00000274934, ENSG00000275646, ENSG00000275674, ENSG00000277108, ENSG00000277502, ENSG00000277524,
ENSG00000279029, ENSG00000279407, ENSG00000279799, ENSG00000279840, ENSG00000280367, ENSG00000280426, ENSG00000280440, ENSG00000280607, ENSG00000280987, ENSG00000282988, ENTPD1-AS1, EPHB4, EPS15-AS1, ERAL1, ERC1, ERH, ERP29, ERP44, ESYT1, ESYT2, ETFDH, ETV1, ETV5, ETV6, EXOC7,
EXOSC10, EXOSC3, EXOSC9, EXPH5, EXT2, FAM117A, FAM133B, FAM168A, FAM220A, FAM222B, FAM76B, FAM81A, FANCB, FAR1, FAR2, FARSA, FASTKD2, FBXL15, FBXL18, FBXO16, FBXO24, FBXO38, FBXO4, FBXO45, FBXO46,
FBXW7, FDFT1, FDXACB1, FEM1A, FERRY3, FGD4, FGFR1OP2, FIRRM, FIS1, FMNL3, FOS, FOSB, FOSL1, FOXD1, FOXL1, FOXN3, FRAT2, FRYL, FTO, FTSJ3, FUT8, FUZ, GABARAP, GABPB2, GALK2,
GALNT8, GANC, GART, GBF1, GBP2, GCA, GCC1, GEMIN6, GGCT, GLIPR2, GMCL1, GMPPA, GNL1, GNS, GOLGA1, GOLGA4, GOLM2, GOT1, GOT1-DT, GPBP1, GPD1L, GPN3, GPR107, GPR108, GPR137,
GPR19, GPRC5D-AS1, GPX4, GRAMD2B, GRK6, GRPEL1, GSKIP, GSPT1, GSTCD, GSTK1, GSTO2, GTF2H1, GTF2IRD1P1, GTF3C4, GUCD1, GUSB, GXYLT1, H2AC17, H2AC6, H2AC7, H2AZ2, H2AZ2-DT, H2BC17, H2BC26, H2BC7,
H3C12, HACD2, HACL1, HACL2, HAX1, HCFC1, HCFC1R1, HDAC4, HDAC4-AS1, HDGF, HEMK1, HEXIM2, HGH1, HIBCH, HIGD2A, HIGD2B, HILPDA, HILPDA-AS1, HINFP, HIPK1, HIPK1-AS1, HJURP, HM13, HMBOX1, HMG20A,
HMGB1, HMOX2, HNRNPA1, HNRNPA2B1, HNRNPL, HNRNPUL1, HOMER1, HOXA10-AS, HOXA10-HOXA9, HOXB3, HOXB6, HOXC5, HPS5, HS3ST1, HSCB, HSD11B1L, HSPA13, HSPA4, HSPA9, HTD2, HUWE1, HYCC1, HYCC2, IFNAR1, IFRD1,
IFT20, IFT56, IFT70A, IK, IL5, ILF3, ILF3-DT, IMMT, ING3, ING4, INO80, INO80B, INO80B-WBP1, INPP1, INTS1, INTS12, INTS13, INTS14, INTS2, INTS4, INTS5, INTS9, INVS, IPO11, IPO8,
IPPK, IQCH-AS1, IRF2BP1, IRF3, ITFG2, ITGA1, ITGA3, IVNS1ABP, JAK3, JOSD2, JUP, KALRN, KAT7, KATNB1, KBTBD6, KBTBD6-DT, KCTD10, KCTD16, KCTD7, KDM2A, KDM3A, KDSR, KHDC4, KIF22, KIF23,
KIF23-AS1, KIF2C, KLF7, KLHDC3, KLHL28, KLHL7, KMT5A, KNTC1, KRCC1, KRIT1, KRT8, L3MBTL2, LACC1, LAMP1, LAPTM4A, LARS1, LCA5L, LCMT1, LCMT1-AS1, LEF1-AS1, LEMD2, LETMD1, LIG4, LIMA1, LIN52,
LINC01635, LINC01852, LINC02168, LINC02363, LINC02777, LINC02889, LMAN2, LMCD1, LOC100507250, LOC101927687, LOC101928053, LOC105371773, LOC105372480, LOC124902769, LOC127814295, LONP1, LRCH4, LRP6, LRRC37A5P, LRRC51, LRSAM1, LSM5, LSM7, LTN1, LTO1,
LUC7L2, LY75, LY75-CD302, LYRM2, LZIC, LZTFL1, LZTR1, MAD1L1, MAIP1, MAN1B1, MAP3K11, MAP3K14, MAP3K5, MAP3K7, MAPKAPK5, MAPKAPK5-AS1, MAPKBP1, MARCOL, MATCAP2, MATR3, MAZ, MBD1, MBLAC2, MBNL1, MBNL1-AS1,
MBOAT7, MCL1, MCMBP, MCRIP2, MCRS1, MCTS2, MDH1, MDH1B, MEA1, MED13, MED19, MED24, MED25, MED26, MEGF8, METAP2, METTL18, METTL26, METTL2B, METTL3, MGRN1, MICOS13, MIDEAS, MINDY2, MINDY2-DT,
MIR3124, MIR3912, MIR4453HG, MIR4482, MIR4515, MIR4999, MIR6124, MIR615, MIR7845, MKKS, MKLN1, MKLN1-AS, MMACHC, MMP15, MNS1, MORF4L1, MORN1, MORN2, MORN4, MOSPD2, MPC2, MPDU1, MPDU1-AS1, MPHOSPH9, MPLKIP,
MPV17, MRPL18, MRPL20, MRPL20-AS1, MRPL32, MRPL34, MRPL4, MRPL42, MRPL46, MRPL47, MRPL51, MRPS11, MRPS12, MRPS17, MRPS30, MRPS30-DT, MRPS33, MSH5, MSH5-SAPCD1, MSL2, MTFR1, MUC1, MUS81, MVB12A, MVD,
MXD3, MYG1, MYH9, MYH9-DT, MYL5, MYO1E, MYPOP, NAA15, NAA60, NABP2, NANP, NAT10, NBEAL1, NBPF1, NCAPD2, NCBP1, NCK1-DT, NCOA7, NDC1, NDRG1, NDRG3, NDUFA11, NDUFA2, NDUFA5, NDUFA9,
NDUFAF1, NDUFAF3, NDUFB2, NDUFB2-AS1, NDUFB3, NDUFB5, NDUFC1, NDUFS1, NDUFS2, NDUFS5, NDUFV3, NECAP2, NEDD4L, NELFA, NEMF, NFE2L2, NGRN, NIF3L1, NIP7, NIPA2, NIPBL, NIPSNAP2, NKAPD1, NLRX1, NME1,
NME1-NME2, NMNAT1, NMRAL1, NOP16, NOP2, NOP53, NPAT, NPM1, NPM3, NR4A2, NR6A1, NRN1, NSMCE3, NSUN2, NUBP2, NUCB1, NUF2, NUMA1, NUMBL, NUP107, NUP155, NUP188, NUP205, NUP37, NUSAP1,
OCEL1, ODAD3, OGDH, OIP5, OLMALINC, OMA1, OSBPL3, OST4, OTUD6B, OTUD6B-AS1, OTUD7A, OXNAD1, P4HB, PA2G4, PAK1IP1, PANK3, PARL, PARP4, PARP6, PARPBP, PCBD2, PCBP1-AS1, PCGF1, PCLAF, PCM1,
PCNA, PCNX3, PDCL3, PDE6D, PEAK1, PEDS1, PEDS1-UBE2V1, PELO, PELO-AS1, PEMT, PFDN1, PFKFB3, PFKM, PGAP4, PGBD4, PHB1, PHF12, PHKB, PICART1, PICK1, PIH1D2, PIK3C2B, PIK3R1, PIK3R3, PIP4K2C,
PIPOX, PITPNM1, PKP2, PLAC8, PLAGL2, PLBD1, PLBD1-AS1, PLEKHA8, PLEKHG2, PLEKHJ1, PLK2, PLK3, PLXDC1, PNKD, PNO1, PNPLA8, POC1B-GALNT4, POLG2, POLI, POLK, POLR1F, POLR3F, POLR3G, POP4, POP5,
POR, POU2AF1, POU2F1, PPFIA3, PPIG, PPIL2, PPIL3, PPM1G, PPOX, PPP1R11, PPP1R12A, PPP1R12C, PPP1R37, PPP2R3C, PPP2R5B, PPP4R3A, PPP4R3B, PPP4R3B-DT, PPP6C, PPRC1, PPWD1, PRC1, PRCC, PRDM1, PRDM10,
PRDM10-DT, PRKCE, PRKCSH, PRKRIP1, PRMT3, PRORP, PRPF19, PRPF40B, PRPSAP1, PRR13, PRR14L, PSD, PSIP1, PSMA3, PSMB5, PSMB6, PSMC5, PSMD3, PSMD8, PSPH, PTGES3, PTGR2, PTPA, PTPRB, PURB,
PYGB, PYM1, RAB11A, RAB11B, RAB11B-AS1, RAB19, RAB20, RAB2B, RAB5IF, RAB6A, RABAC1, RABGEF1, RACGAP1, RACK1, RAD50, RAD51AP1, RAD51AP2, RAD52, RAD9A, RAD9B, RAET1K, RANBP10, RAPGEF6, RARS1, RBBP4,
RBBP5, RBM22, RBM25, RBM28, RBM34, RBSN, RCBTB2, RCHY1, RECQL5, RER1, RFC2, RFX2, RGS2, RGS5, RHNO1, RIC8B, RIMOC1, RMP24, RN7SL346P, RN7SL521P, RNA5SP146, RNASEK, RNASEK-C17orf49, RNF139, RNF139-DT,
RNF167, RNF186-AS1, RNF20, RNF207, RNF213-AS1, RNF34, RNF44, RNF6, RNFT2, RNPS1, RNU4-1, RNU5E-1, RNU6-2, RNU6-92P, RNU7-27P, ROPN1L, RPGRIP1L, RPL12, RPL13A, RPL14, RPL18, RPL22, RPL24, RPL27, RPL32P3,
RPL36, RPL37, RPL5, RPL6, RPL7L1, RPL7L1P8, RPP14, RPP25, RPRD1B, RPRD2, RPS13, RPS14, RPS16, RPS26, RPS27, RPS27A, RPS6KA1, RPS6KB2, RPS7, RPSAP31, RRM1, RSBN1L, RSL24D1, RSPH3, RSU1,
RUFY1, RWDD1, RXRB, S100A2, S100PBP, SAC3D1, SACK1E, SAE1, SAFB, SAFB2, SAMD4B, SAP30BP, SAP30L, SAP30L-AS1, SARS2, SART1, SART3, SASS6, SCAF1, SCAF11, SCAMP3, SCAMP5, SCARNA16, SDE2, SDR39U1,
SEC11A, SEC14L1, SEC23A-AS1, SEC23IP, SEC31A, SEC61A1, SECISBP2L, SEM1, SEMA3C, SENP1, SERBP1, SERF2, SERP1, SERTAD1, SET, SETD1A, SETD4, SETD6, SETDB2, SF1, SF3A1, SF3A2, SF3A3, SF3B5, SFN,
SFSWAP, SFXN5, SGK1, SH2B1, SH2D6, SH3BGR, SH3BGRL3, SH3BP5L, SHC4, SHF, SHOC2, SIAH2, SIL1, SKIC3, SLC12A6, SLC12A9, SLC20A1, SLC22A4, SLC24A1, SLC25A11, SLC25A40, SLC25A44, SLC25A48, SLC25A51, SLC25A53,
SLC28A2-AS1, SLC30A5, SLC30A6, SLC30A6-DT, SLC35B1, SLC36A1, SLC38A10, SLC38A4-AS1, SLC39A7, SLC39A9, SLC4A2, SLC60A1, SLC7A6, SLC9A3-OT1, SLMAP, SLTM, SLX4IP, SMAD5, SMARCC1, SMG5, SMG9, SMPD3, SMTN, SMU1, SNAI3-AS1,
SNHG15, SNHG16, SNHG20, SNHG21, SNHG29, SNORA13, SNORD12C, SNORD59A, SNORD84, SNORD95, SNRNP200, SNRPA, SNRPA1, SNRPA1-DT, SNRPB2, SNRPD3, SNX15, SNX17, SNX8, SOD1, SON, SP1, SP140L, SPAG7, SPAST,
SPATA24, SPEF2, SPHK2, SPINK5, SPRING1, SPSB3, SPTLC2, SPTLC3, SRCAP, SRD5A1, SREK1, SRF, SRRT, SRSF1, SRSF10, SRSF5, SRSF7, ST3GAL3, STAM, STAM-DT, STARD10, STAT2, STAT6, STEAP1, STIM2,
STIM2-AS1, STIP1, STK25, STK40, STRIP1, STX16, STX16-NPEPL1, STXBP4, SUGCT, SUPT4H1, SUPT5H, SUPV3L1, SWSAP1, SYMPK, SYNJ2, SZRD1, TACC2, TADA3, TAF1A, TAF1A-AS1, TAF7, TAPBPL, TARS1, TARS2, TATDN1,
TBC1D17, TBC1D23, TBC1D31, TBCC, TBCCD1, TBX3, TCEANC2, TCF7, TCP1, TCP11L1, TEAD4, TEF, TEFM, TFB2M, TGS1, THADA, THAP4, THAP6, THAP9, THAP9-AS1, THBS1, THBS3-AS1, THOC1, THOC6, TIAL1,
TICRR, TIGD4, TIMELESS, TIMM10, TIMM22, TIMM50, TLE3, TM2D3, TM4SF5, TM9SF2, TMBIM6, TMC4, TMCC3, TMEM101, TMEM106C, TMEM116, TMEM147, TMEM147-AS1, TMEM161B, TMEM161B-DT, TMEM179B, TMEM184A, TMEM186, TMEM187, TMEM198,
TMEM198B, TMEM242, TMEM248, TMEM259, TMEM30A-DT, TMEM39A, TMEM59, TMEM79, TMEM87A, TMPO, TMTC3, TMX2, TMX2-CTNND1, TNFAIP1, TNFAIP8, TNFRSF1A, TNPO1, TNPO3, TNRC18, TOGARAM1, TOLLIP, TOLLIP-DT, TOMM22, TOMM40L, TOX4,
TP53TG1, TPD52L2, TPGS1, TPI1P2, TPM1, TRAPPC6B, TRIB1, TRIM36, TRIM37, TRIP10, TRIP13, TRIP4, TRMT10C, TRMT11, TRMT13, TRNAU1AP, TRUB2, TSEN34, TSGA10, TSLIG1, TSN, TSNAXIP1, TSPAN17, TSPAN8, TSPYL1,
TSTD2, TTBK2, TTC1, TTC14, TTC14-DT, TTC17, TTC27, TTC33, TTI1, TTLL13, TUBA1B, TUFT1, TULP3, TXNDC15, TXNL4B, TYSND1, TYW5, U2SURP, U2SURP-AS1, UBAP1, UBC, UBE2D3, UBE2H, UBE2M, UBE3A,
UBE3B, UBE4A, UBL7, UBL7-DT, UBLCP1, UBN2, UBR1, UBR2, UFD1, UNC13D, UPP1, UQCC2, UQCR10, USF1, USP21, USP31, USP36, USP8, USPL1, VAMP4, VCL, VCPIP1, VDAC2, VDAC3, VIL1,
VIPAS39, VIRMA, VIRMA-DT, VMAC, VMP1, VPS11, VPS28, VPS29, VPS37B, VPS41, VPS50, VRK3, VTRNA1-2, WASHC4, WDPCP, WDR12, WDR27, WDR36, WDR4, WDR53, WDR55, WDR5B, WDR5B-DT, WDR75, WRAP53,
WSB2, XRN2, XYLB, YARS2, YIPF5, YJU2, Y_RNA, ZBED5, ZBTB11, ZBTB3, ZBTB40, ZC3H10, ZC3H15, ZC3H4, ZCCHC2, ZCCHC4, ZCCHC8, ZCCHC9, ZDHHC5, ZFAND6, ZFAS1, ZFP36, ZFP36L2, ZFP37, ZFYVE1,
ZFYVE26, ZKSCAN5, ZMAT2, ZMAT5, ZNF12, ZNF143, ZNF143-AS1, ZNF146, ZNF181, ZNF184, ZNF219, ZNF277, ZNF3, ZNF337-AS1, ZNF343, ZNF35, ZNF391, ZNF394, ZNF398, ZNF408, ZNF410, ZNF425, ZNF444, ZNF473, ZNF484,
ZNF565, ZNF614, ZNF622, ZNF672, ZNF688, ZNF689, ZNF764, ZNF92, ZNFX1, ZSCAN21, ZSCAN22, ZSWIM4, ZSWIM6, ZWILCH
